Organism: Homo sapiens
Source: miEAA, NPInter mature

microRNAs (12):
- hsa-miR-1182
- hsa-miR-1293
- hsa-miR-1322
- hsa-miR-141-3p
- hsa-miR-200a-3p
- hsa-miR-2117
- hsa-miR-331-3p
- hsa-miR-374b-3p
- hsa-miR-4312
- hsa-miR-4327
- hsa-miR-651-5p
- hsa-miR-876-3p

microRNA set: PCDHA11
